GO0016019 peptidoglycan receptor activity
Homo sapiens, miEAA, miRWalk GO mature

microRNAs (2):
- hsa-miR-16-5p
- hsa-miR-335-5p
